Organism: Homo sapiens
Source: Enrichr library PheWeb 2019
Set type: genes mapped to variants associated with a trait
Resource: http://pheweb.sph.umich.edu/

Genes (18):
ABTB3 AGBL1 BAALC CLDN11 DMD FAM47A IGSF11 ITPR3 KAT2B LONRF1 OR5AR1 SASH1 SGO1 SLC2A2 STIM1 TERF2IP THBS1 TRMT9B

Gene set: Genitourinary congenital anomalies
